# NR026833.1

Organism: Homo sapiens
Source: LncTarD

Positively regulated targets (2):
- BMP2 (bone morphogenetic protein 2): Early pregnancy loss, cell invasion(+); PMID 33614644
- SNAI1 (snail family transcriptional repressor 1): Early pregnancy loss, ceRNA(miR-502-5p), cell invasion(+); PMID 33614644
